Organism: Candida albicans SC5314
Source: Candida Genome Database phenotype annotations

Genes whose perturbation gives this phenotype (1):
- GLN4 (glutamine--tRNA ligase): repressible, homozygous diploid, large-scale survey, under repressive conditions, antifungal to wild type (MIC 3.125 uM) PMID:34764269

Phenotype: resistance to chemicals: decreased (N-pyrimidinyl-beta-thiophenylacrylamide)
Parent terms: is a resistance to chemicals: decreased
